# nuclear origin of replication recognition complex

Organism: Caenorhabditis elegans
Source: Gene Ontology annotations
Aspect: cellular component
Evidence codes: IBA biological aspect of ancestor

A multisubunit complex that is located at the replication origins of a chromosome in the nucleus.

Genes annotated directly: part of, IBA (5):
orc-2, orc-5, lron-7, orc-1, orc-4

Identifier: GO:0005664
Synonyms: eukaryotic ORC; nuclear ORC
Parent terms: is a origin recognition complex; is a nuclear protein-containing complex; part of nuclear chromosome
